GO term: U12-type precatalytic spliceosome
Species: Canis lupus familiaris
Database: Gene Ontology annotations
Description: A spliceosomal complex that is formed by the recruitment of the preassembled U4atac/U6atac.U5 tri-snRNP to the U12-type prespliceosome. Although all 5 snRNPs are present, the precatalytic spliceosome is catalytically inactive. The precatalytic spliceosome includes many proteins in addition to those found in the U11, U12 and U4atac/U6atac.U5 snRNPs.
Identifier: GO:0071016
Synonyms: minor precatalytic spliceosome
Parent terms: is a U12-type spliceosomal complex; is a precatalytic spliceosome
Aspect: cellular component
Evidence codes: IEA electronic annotation

Genes annotated directly: part of, IEA (20):
CENATAC, DDX23, EFTUD2, LOC119874741, PRPF3, PRPF31, PRPF4, PRPF6, PRPF8, SART1, SCNM1, SF3B1, SF3B2, SF3B3, SF3B4, SF3B5, SNRNP40, SNRNP48, SNRPB, USP39
